response to chloroquine
Homo sapiens, Gene Ontology annotations

Any process that results in a change in state or activity of a cell or an organism (in terms of movement, secretion, enzyme production, gene expression, etc.) as a result of a chloroquine stimulus.

Identifier: GO:1902349
Parent terms: is a response to nitrogen compound
Aspect: biological process
Evidence codes: IMP mutant phenotype

Genes annotated directly (1):
- MRGPRX1 (MAS related GPR family member X1): involved in, IMP PMID:20004959
